Hspa5
Rattus norvegicus, miEAA, miRTarBase mature

microRNAs (2):
- rno-miR-378a-3p
- rno-miR-378a-5p
